Organism: Candida tropicalis MYA-3404
Source: Gene Ontology annotations
Aspect: biological process
Evidence codes: IEA electronic annotation

Genes annotated directly (2):
- CTRG_05125 (asparagine--tRNA ligase): acts upstream of or within, IEA
- DED81 (asparagine--tRNA ligase): acts upstream of or within, IEA

GO term: asparaginyl-tRNA aminoacylation
The process of coupling asparagine to asparaginyl-tRNA, catalyzed by asparaginyl-tRNA synthetase. The asparaginyl-tRNA synthetase is a class-II synthetase. The activated amino acid is transferred to the 3'-OH group of an asparagine-accetping tRNA.
Identifier: GO:0006421
Parent terms: is a tRNA aminoacylation for protein translation
